Organism: Homo sapiens
Source: HumanCyc, ConsensusPathDB

Genes (1):
- CYP4F2 (cytochrome P450 family 4 subfamily F member 2)

Pathway: α-tocopherol degradation
